regulation of DNA metabolic process
Mus musculus, Gene Ontology annotations

Any process that modulates the frequency, rate or extent of the chemical reactions and pathways involving DNA.

Identifier: GO:0051052
Synonyms: regulation of DNA metabolism
Parent terms: is a regulation of nucleobase-containing compound metabolic process; is a regulation of macromolecule metabolic process
Regulates: regulates DNA metabolic process
Child terms with annotated genes: regulation of DNA recombination (146); regulation of DNA replication (114); regulation of DNA repair (237); regulation of telomere maintenance (100); negative regulation of DNA metabolic process (133); positive regulation of DNA metabolic process (317); regulation of DNA strand elongation (18); regulation of strand invasion (1); regulation of DNA strand resection involved in replication fork processing (2); regulation of mitochondrial DNA metabolic process (8); regulation of meiotic DNA double-strand break formation (1); regulation of DNA catabolic process (15); regulation of DNA double-strand break processing (1); regulation of DNA biosynthetic process (99)
Aspect: biological process
Further genes annotated only to more specific terms: 503
Evidence codes: IEA electronic annotation

Genes annotated directly: involved in, IEA (6):
Actr5 Actr8 Atr Hmgb1 Nfrkb Stn1
